# PC(18:3(9Z,12Z,15Z)/24:1(15Z))

Organism: Homo sapiens
Source: Harmonizome dataset HMDB Metabolites of Enzymes
Set type: metabolite
Association: protein-metabolite associations by manual literature curation
Measurement: association by literature curation

Genes (77):
- PLA2G5 (phospholipase A2 group V)
- PCTP (phosphatidylcholine transfer protein)
- ATP11C (ATPase phospholipid transporting 11C (ATP11C blood group))
- PITPNM1 (phosphatidylinositol transfer protein membrane associated 1)
- PLA2G1B (phospholipase A2 group IB)
- PCYT1A (phosphate cytidylyltransferase 1A, choline)
- ABCB4 (ATP binding cassette subfamily B member 4)
- PITPNM2 (phosphatidylinositol transfer protein membrane associated 2)
- PLA2G6 (phospholipase A2 group VI)
- ATP11B (ATPase phospholipid transporting 11B (putative))
- LRAT (lecithin retinol acyltransferase)
- PITPNB (phosphatidylinositol transfer protein beta)
- PLA2G12B (phospholipase A2 group XIIB)
- PEMT (phosphatidylethanolamine N-methyltransferase)
- PLSCR4 (phospholipid scramblase 4)
- LYPLA1 (lysophospholipase 1)
- LCAT (lecithin-cholesterol acyltransferase)
- PLB1 (phospholipase B1)
- ATP10A (ATPase phospholipid transporting 10A (putative))
- PLD2 (phospholipase D2)
- PLSCR3 (phospholipid scramblase 3)
- PLD4 (phospholipase D family member 4)
- PEBP4 (phosphatidylethanolamine binding protein 4)
- PLD3 (phospholipase D family member 3)
- PLA2G4D (phospholipase A2 group IVD)
- PLD6 (phospholipase D family member 6)
- PLA2G15 (phospholipase A2 group XV)
- PTDSS1 (phosphatidylserine synthase 1)
- PCYT1B (phosphate cytidylyltransferase 1B, choline)
- CLC (Charcot-Leyden crystal galectin)
- PLTP (phospholipid transfer protein)
- SGMS2 (sphingomyelin synthase 2)
- CHKA (choline kinase alpha)
- ATP8B4 (ATPase phospholipid transporting 8B4 (putative))
- PLA2G10 (phospholipase A2 group X)
- PLA2G4F (phospholipase A2 group IVF)
- MOGAT2 (monoacylglycerol O-acyltransferase 2)
- ATP11A (ATPase phospholipid transporting 11A)
- CHPT1 (choline phosphotransferase 1)
- ARFGAP1 (ARF GTPase activating protein 1)
- ATP8A2 (ATPase phospholipid transporting 8A2)
- PLA2G2C (phospholipase A2 group IIC)
- PLSCR1 (phospholipid scramblase 1)
- PLA2G2D (phospholipase A2 group IID)
- ATP8B3 (ATPase phospholipid transporting 8B3)
- PITPNA (phosphatidylinositol transfer protein alpha)
- CEPT1 (choline/ethanolamine phosphotransferase 1)
- LPCAT1 (lysophosphatidylcholine acyltransferase 1)
- SCGB1A1 (secretoglobin family 1A member 1)
- PLA2G4C (phospholipase A2 group IVC)
- LPCAT3 (lysophosphatidylcholine acyltransferase 3)
- PLSCR2 (phospholipid scramblase 2)
- ATP9A (ATPase phospholipid transporting 9A)
- PNPLA6 (patatin like domain 6, lysophospholipase)
- APOA5 (apolipoprotein A5)
- BDH1 (3-hydroxybutyrate dehydrogenase 1)
- PLA2G2F (phospholipase A2 group IIF)
- PLA2G3 (phospholipase A2 group III)
- PLD1 (phospholipase D1)
- PEBP1 (phosphatidylethanolamine binding protein 1)
- ATP10B (ATPase phospholipid transporting 10B (putative))
- ATP8B1 (ATPase phospholipid transporting 8B1)
- PITPNM3 (PITPNM family member 3)
- PLA2G2E (phospholipase A2 group IIE)
- SGMS1 (sphingomyelin synthase 1)
- PLA2G4B (phospholipase A2 group IVB)
- PLA2G4E (phospholipase A2 group IVE)
- PLA2G4A (phospholipase A2 group IVA)
- LPCAT2 (lysophosphatidylcholine acyltransferase 2)
- LYPLA2 (lysophospholipase 2)
- PLA2G12A (phospholipase A2 group XIIA)
- PLSCR5 (phospholipid scramblase family member 5)
- ATP8A1 (ATPase phospholipid transporting 8A1)
- ATP10D (ATPase phospholipid transporting 10D (putative))
- ATP8B2 (ATPase phospholipid transporting 8B2)
- PLA2G2A (phospholipase A2 group IIA)
- PLCD3 (phospholipase C delta 3)

Link: http://www.hmdb.ca/metabolites/HMDB08224
